Organism: Homo sapiens
Source: miEAA, NPInter mature

microRNAs (83):
hsa-miR-377-3p, hsa-miR-302d-3p, hsa-miR-518a-3p, hsa-miR-320c, hsa-miR-758-3p, hsa-miR-532-3p, hsa-miR-586, hsa-miR-520c-3p, hsa-miR-4324, hsa-miR-326, hsa-miR-548c-3p, hsa-miR-342-3p, hsa-miR-942-5p, hsa-miR-629-3p, hsa-miR-642a-5p, hsa-miR-4326, hsa-miR-548o-3p, hsa-miR-1265, hsa-miR-455-3p, hsa-miR-376a-5p, hsa-miR-766-3p, hsa-miR-513b-5p, hsa-miR-425-3p, hsa-miR-548j-5p, hsa-miR-628-3p,
hsa-miR-513c-5p, hsa-miR-522-3p, hsa-miR-548g-3p, hsa-miR-1200, hsa-miR-20a-3p, hsa-miR-505-3p, hsa-miR-320d, hsa-miR-520d-3p, hsa-miR-30e-3p, hsa-miR-15b-3p, hsa-miR-373-3p, hsa-miR-483-3p, hsa-miR-193a-3p, hsa-miR-559, hsa-miR-5590-3p, hsa-miR-26b-3p, hsa-miR-520e-3p, hsa-miR-1323, hsa-miR-548h-5p, hsa-miR-3182, hsa-miR-19b-1-5p, hsa-miR-320a-3p, hsa-miR-320b, hsa-miR-302a-3p, hsa-miR-1284,
hsa-miR-935, hsa-miR-548w, hsa-miR-568, hsa-miR-3159, hsa-miR-514b-3p, hsa-miR-30c-1-3p, hsa-miR-943, hsa-miR-520b-3p, hsa-miR-1264, hsa-miR-302b-3p, hsa-miR-526b-3p, hsa-miR-30b-3p, hsa-miR-518f-3p, hsa-miR-3166, hsa-miR-10b-3p, hsa-miR-101-3p, hsa-miR-30d-3p, hsa-miR-548d-3p, hsa-miR-19a-3p, hsa-miR-518c-3p, hsa-miR-3171, hsa-miR-421, hsa-miR-624-3p, hsa-miR-302c-3p, hsa-miR-548a-5p,
hsa-miR-331-3p, hsa-miR-224-3p, hsa-miR-330-3p, hsa-miR-548i, hsa-miR-548b-3p, hsa-miR-30a-3p, hsa-miR-127-3p, hsa-miR-580-3p

microRNA set: S100PBP
